Transcription factor: FOXQ1 (forkhead box Q1)
Species: Homo sapiens
Database: ChEA3 tissue library, prostate
Content: genes co-expressed with the factor in samples of this tissue

Co-expressed genes (300):
KLF5, TACSTD2, SLC20A2, SMCO2, GALNT5, CLDN1, SGPP2, CD55, INPP1, CEACAM1, PPP4R4, DUOXA1, ITGA2, SLC14A1, HBEGF, VGLL1, SOX7, SACK1B, EDN1, NR1D1, GADD45A, MYZAP, MPZL2, DHRS9, TNFRSF21,
TNFAIP3, WFDC2, KRT23, MACC1, ITGB8, MAST4, PRDM1, ZBTB7C, SMAD3, IRAK2, BMP2, C3orf52, RNASE7, KLK10, GPX2, RP11-314N13.10, IFNE, MET, GPR87, AKIRIN2, CXCL17, CD59, AKR1C1, NTN4, SH3RF2,
ETS2, CDKN2B, DAPP1, LAYN, GAREM1, EVX2, EPHX3, LIPM, RAD51AP2, FLRT3, DSC3, NCCRP1, FBXW10B, IFNGR2, NIPAL4, ZNF165, IL13RA2, SERPINB2, GRHL1, ABI1, KRTAP3-1, PDLIM4, MXD1, KRT17P1, LGALS3,
CLCA4, TRIM29, SERTAD2, CEACAM6, IER5, NFE2L2, TMPRSS11D, GCLM, CEACAM5, ADGRF4, DEFB1, SNAI2, VSNL1, CXCL16, ELF1, NAV2, PLK2, KRT15, GCSAM, ADGRF1, ANXA1, RIPK4, PKP2, UGT1A5, MYO1B,
GAPDHP49, LRRC8A, ITGB6, LYPD3, HOXD11, RPL17P11, IL1RN, NFKB1, OTUD4, GRHL3, DTX4, PSTPIP2, B3GNT3, CYP4F11, AC114812.10, RGCC, IL20, RPS2P44, IFNGR1, SERPINB1, MALL, PPTC7, CD40, TMPRSS11A, AKR1C2,
GSDMC, GNA15, SDCBP2, TMPRSS4, PGAP4, OVOL1, NRG1, MAP3K8, SERPINB3, GJB4, KRT17P2, ZNF750, DENND2C, MUC4, ST6GALNAC2, NFKBIA, PMAIP1, RUNX2, TTC9, ELK3, ARL14, ZSWIM6, IRF2, RP11-640B6.1, RPL7P25,
PLAUR, RAPGEFL1, MAPK6P3, ARHGAP21, RAP2B, ITGA6, RP11-385D13.1, WARS1P1, LYLDT1, PIM1, AC013444.1, KPNA7, CLCF1, HAS2, DUSP7, LYST, KCNK1, IFNWP2, RP3-389A20.5, NECTIN4, GPRC5A, MYO5B, ZSCAN12P1, KRT13, N4BP1,
DUOX2, BACH2, FAS, FAM110C, DUSP5, HSPD1P21, TP63, FGFR2, SLK, PLCXD2, TJP2, SLC9C1, HCAR3, DUOX1, FA2H, HOXD13, CASP1, CPA6, TGIF1, AC069513.1, SQOR, NEURL3, ANXA8L1, ANXA8, ADM,
IL1R2, TIAM1, OXSR1, IER3, GABRR2, IFNA1, SLC25A28, RP11-247I13.6, BMAL2, TMEM92, OSER1, SLC4A11, SESTD1, CAMK1G, CARD17P, SQSTM1, IL7, AC114812.5, PTPRK, GABRE, HIVEP2, RP11-15J10.1, DSP, APOL1, GATA3,
SERPINB8, TRAF3IP2, GRB7, APOBEC3A, ALS2CL, ARL4D, MMP3, NLRP7, SOWAHC, ANKRD22, RHCG, FOXI2, CXCL8, RARRES1, RP11-62J1.3, TMEM43, LPAR5, MMP10, GABRP, ELF3, EGFR, PTPRH, OR2A3P, HLA-G, ETV6,
CYP24A1, IL23A, TRAF1, LIMA1, RP11-136F16.2, KRT4, ELF4, AC016831.3, MTSS1, SNX9, IFNA20P, LCN2, DST, DEDD2, ARSJ, DNAJB3P, UGT1A4, BMS1P13, CAB39, SIRPA, ACVR1, ARHGEF28, RP11-113K21.3, CEACAMP11, ABLIM1,
PITPNB, EGR4, LURAP1L, PPL, UGT1A6, AC016831.5, RAI14, HCAR2, B4GALNT3, PLIN2, RP6-99M1.1, GJB3, B3GNT8, CLIC6, IRF6, BTG3, FHL2, FGD6, SCGB1A1, SDR42E1, TMBIM1, TPBG, RP13-104F24.3, RAET1L, RASSF5
